Disease: Dyskinesia with Orofacial Involvement, Autosomal Recessive
Species: Rattus norvegicus
Database: Rat Genome Database disease ontology annotations
Description: This disease is characterized by the onset of abnormal involuntary movements, mainly affecting the limbs and causing walking difficulties, in the first decade.
Identifier: DOID:9002949
Synonyms: Autosomal recessive dyskinesia with orofacial involvement; DSKOR
Parent terms: is a Dyskinesia with Orofacial Involvement
Evidence codes: ISO sequence orthology

Genes annotated directly (1):
- Adcy5 (adenylate cyclase 5): ISO from OMIM; ISO from ClinVar PMID:25741868
